Heterodactyla hemprichii: curated Gene Ontology annotations
Source: UniProt-GOA
Evidence codes: EXP inferred from experiment

extracellular region (cellular component, GO:0005576)
- D2KX91 (Delta-thalatoxin-Hhe1a): located in, EXP PMID:20817118

nematocyst (cellular component, GO:0042151)
- D2KX91: located in, EXP PMID:20817118
